# Mouse Motor Cortex-cluster-Vip+ Chat+ GABAergic Neuron 2

Organism: Mus musculus
Source: Enrichr library Azimuth 2023
Set type: marker genes of a cell type
Resource: https://azimuth.hubmapconsortium.org/

Genes (9):
- Cacna1a (calcium channel, voltage-dependent, P/Q type, alpha 1A subunit)
- Adarb2 (adenosine deaminase, RNA-specific, B2)
- Limch1 (LIM and calponin homology domains 1)
- Chat (choline O-acetyltransferase)
- Grik4 (glutamate receptor, ionotropic, kainate 4)
- Kirrel3 (kirre like nephrin family adhesion molecule 3)
- Synpr (synaptoporin)
- Lypd1 (Ly6/Plaur domain containing 1)
- Grm7 (glutamate receptor, metabotropic 7)
